Organism: Drosophila melanogaster
Source: Gene Ontology annotations
Aspect: biological process
Evidence codes: IMP mutant phenotype

Genes annotated directly (1):
- PGRP-SD: involved in, IMP PMID:27851910

GO term: detection of peptidoglycan
The series of events in which a peptidoglycan stimulus is received by a cell and converted into a molecular signal. Peptidoglycan is a bacterial cell wall macromolecule.
Identifier: GO:0032499
Parent terms: is a detection of molecule of bacterial origin; is a response to peptidoglycan
